dolichol-linked oligosaccharide biosynthetic process
Homo sapiens, Harmonizome dataset GO Biological Process Annotations 2015

The chemical reactions and pathways resulting in the formation of dolichol-linked oligosaccharide, usually by a stepwise addition of glycosyl chains to endoplasmic reticulum membrane-bound dolichol-P. (Gene Ontology, GO_0006488)

Link: http://amigo.geneontology.org/amigo/term/GO:0006488
Set type: biological process

Genes (67):
ST6GALNAC3, ST6GALNAC2, PMM1, DPAGT1, ALG8, SLC17A5, ALG13, MPDU1, DOLPP1, GFPT2, PGM3, NPL, DHDDS, ALG9, CMAS, NEU1, ALG6, ST3GAL1, NEU2, ST6GALNAC4, NANP, ST8SIA4, SLC35A1, GMPPA, ALG10B,
ST8SIA2, CTSA, DPM1, PMM2, ALG1, ST6GAL1, ST3GAL5, NANS, SRD5A3, ALG2, ST8SIA1, DOLK, ST3GAL4, ST6GALNAC6, ALG10, GNE, ST3GAL6, SLC66A3, DPM2, GLB1, NEU4, ST3GAL3, ST3GAL2, ALG3, NEU3,
ALG5, DPM3, ALG14, GNPNAT1, MVD, MPI, GMPPB, ST8SIA3, ST6GAL2, GFPT1, ST8SIA5, ALG11, UAP1, ST6GALNAC1, ST6GALNAC5, RFT1, ALG12
